RAD54L2
Homo sapiens, miEAA, miRTarBase mature

microRNAs (55):
hsa-miR-1207-3p hsa-miR-1245b-5p hsa-miR-129-5p hsa-miR-1587 hsa-miR-2053 hsa-miR-2115-5p hsa-miR-24-3p hsa-miR-2682-3p hsa-miR-26b-5p hsa-miR-3074-5p hsa-miR-3135a hsa-miR-3142 hsa-miR-3152-5p hsa-miR-329-3p hsa-miR-342-3p hsa-miR-362-3p hsa-miR-3620-5p hsa-miR-370-3p hsa-miR-377-3p hsa-miR-378g hsa-miR-383-3p hsa-miR-3941 hsa-miR-3977 hsa-miR-4284 hsa-miR-4429
hsa-miR-4475 hsa-miR-4492 hsa-miR-4498 hsa-miR-4656 hsa-miR-4663 hsa-miR-4668-5p hsa-miR-4675 hsa-miR-4719 hsa-miR-4741 hsa-miR-4774-3p hsa-miR-5001-5p hsa-miR-516a-3p hsa-miR-516b-3p hsa-miR-5581-3p hsa-miR-5584-5p hsa-miR-603 hsa-miR-6077 hsa-miR-614 hsa-miR-653-3p hsa-miR-6781-3p hsa-miR-6829-5p hsa-miR-6836-3p hsa-miR-6884-3p hsa-miR-6885-3p hsa-miR-6892-5p
hsa-miR-6893-3p hsa-miR-7-5p hsa-miR-7162-5p hsa-miR-762 hsa-miR-8485
